ZNF135
Homo sapiens, Harmonizome dataset JASPAR Predicted Human Transcription Factor Targets 2025

zinc finger protein 135.  (NCBI Entrez Gene Database, 7694)

Link: https://ncbi.nlm.nih.gov/gene/7694
Set type: transcription factor
Association: target gene-transcription factor associations predicted using known transcription factor binding site motifs
Measurement: association by computational motif search

Genes (2500):
PRR20E, H3C7, DMRTC1B, BSPH1, H4C15, TRIM6-TRIM34, SLC39A13-AS1, OPN1MW3, ERICH6, TMEM132B, BRD3OS, CHD9NB, POLR2J3, KCNB1, P2RY8, NPIPA8, ADAMTSL4-AS2, HNRNPUL2, CD209, KCNH8, RGS9BP, CCNI, ISM1, CADPS, TTC9C,
PHF23, RBMS1, QTMAN, ATP5F1D, TXN2, PLIN4, GRID1, DAND5, BRD10, GNG7, SNRPD2, TTLL12, COASY, RIMBP3C, RIMBP3, LOC390937, TLE2, RNASE1, IZUMO4, HDDC2, ATL2, SLC17A7, NCOA2, ZNF148, CTAG1B,
ARPIN-AP3S2, RAB25, LITAFD, RNF212, KLK6, NOTCH2NLB, CHTF8, DERPC, TCF7L2, CCDC9, PSG8, NUP214, SLC25A6, TNFSF12, CTAG2, PTPN11, H2AC11, ZNF714, NES, RC3H2, MAP3K9, DCUN1D2, PPP3CA, ZIC2, WDR43,
GBX1, ARHGEF15, ABRAXAS2, PHF21A, COLEC12, UBXN6, COX4I2, BICDL2, BCL6B, MRPL41, PRKCA, STK39, CSTB, EHD2, SHLD1, PMF1-BGLAP, H2BC4, INTS3, MCTP1, IRF2, MRI1, DAPK3, PRPF31, EOLA1, BRD1,
CRB3, SCO2, CARD10, NAP1L5, NBPF10, CSNK2A2, DAG1, CT47B1, DUSP16, NOL4L, AZU1, STK11, SMIM44, PSD2, RAB11FIP2, MIEF2, TMSB15C, PRKAR1B, RBM6, TNNI3, MYL7, MYCBP2, MELTF, CASKIN1, EEFSEC,
SBK2, ZG16, XRCC3, ZFYVE21, TMEM201, RORA, ANXA8L1, MOB3A, TMC4, COQ6, TMEM130, MCM7, BTBD2, PTGIR, NSUN4, PRMT1, RBM14-RBM4, LRIF1, RPN1, C1QTNF1, CACNA1S, THSD7B, NSMCE1, MSTO1, ABR,
AP1S3, GNG12, SLC22A23, SAE1, HMGB2, DDA1, RARRES2, RSRC1, FYCO1, FRRS1L, ASH1L, FBXL2, FGFR3, PRRT4, MIA, PURB, BEX2, GAK, LARP6, TMEM161A, SCGB1C2, GLRX3, DPEP3, MAP3K12, ZSCAN1,
PWWP2A, CLDN6, ZNF490, SHANK1, CHD6, TSPYL1, LARP4B, PNKD, TBC1D4, SHROOM2, BCL11B, ANKRD54, TSGA10IP, GOLT1A, NPIPB2, GALNT18, MYO1E, FAM120A, TNFSF12-TNFSF13, ETF1, UNC93B1, GPAT4, MT3, ANKRD17, DPH7,
ZNF165, ZNF805, PQBP1, AOPEP, TAGLN2, GTPBP6, CORO1A, CNN2, CPNE2, SNX29, KCTD5, PCBP3, TSPAN15, CDK10, PROCR, MRGPRX3, TMEM42, SMARCA4, COA7, PEAR1, POTEF, SOX13, EIF6, MMACHC, SELENOW,
TATDN2, PRICKLE1, DCAF5, RIOX1, ALDH7A1, GDNF, CCDC186, MFAP2, DUSP13B, MTCL2, GUSB, TOR1B, ZNF77, KLC4, HNRNPU, NXNL1, MYLK3, ZNF211, NFATC2IP, ST20-MTHFS, CDK19, PITX1, BNC2, HM13, HRC,
NDUFS5, ADGRA3, DHTKD1, CT47A7, CT47A4, CT47A3, CT47A2, CT47A1, CT47A9, CT47A8, CT47A6, CT47A5, CT47A12, CT47A11, CT47A10, NLRX1, RAB11FIP3, ORC4, KRT10, PITPNA, EIF4G1, ABO, ADGRB1, GKN1, ASTL,
FERMT3, RAD54L, TMEM184A, UPF1, CNKSR3, KLHDC3, GATD1, CHST9, MAGOHB, FRAT2, MCRIP1, SLC61A1, PABPC1L2A, MAPK14, FZR1, KLHL21, STT3A, TARS3, SLC15A3, RGN, PNPLA2, MMP28, PBX1, TNFRSF14, PLP2,
SLC3A1, LRIG1, UBE2M, GPR143, MATCAP2, ATP6V1E1, HNRNPA0, CCDC144A, USP44, WDR59, WAPL, SHC2, TBCD, PKD1, NRBP1, GP6, CAMKK2, ZNF738, DESI2, NCAPH2, GALR3, ASL, DOT1L, RAP1GAP2, SLC25A23,
MED18, GON7, ZNF724, PNRC2, GNB1, DCBLD2, FSTL1, SRCIN1, LGALS9, CBFA2T2, VCL, CBX4, PCSK7, EP400, RRP1B, ETFBKMT, RAD51, SBSN, SENP2, ACP5, SGSM1, DTX2, TMEM86A, KLC3, RPS11,
LIMS1, RPSA2, LUC7L3, NDUFAF1, BCL2L12, SRRT, PRRC2B, HORMAD2, CEP85, PGLS, PRSS51, SLC7A8, AGMAT, ANPEP, ZNF628, CCDC3, PLIN5, PDE4C, CSRP1, LCN10, RABEP2, NANOS1, FOXD1, PRNP, RBM5,
POLR3A, ARMCX2, PCGF6, ELF2, EEF1AKMT2, PI4KA, PIGU, CDT1, MAPK8IP2, XPO1, RC3H1, ZNF862, UPK1A, TUBA3C, ANHX, ADAMTSL2, LAMP3, BICD2, LRRN2, SEMA4B, UNC13D, HMX1, GTPBP3, ANO8, YWHAE,
NT5C2, IL3, MYB, NPIPB15, SHOX2, CALML5, CLEC17A, LONP1, GNA11, NR2C2AP, NPIPA2, FAM234A, ATXN1, GAREM1, SLBP, OR6B3, TMEM175, CCDC74A, SLC9D1, POLK, APOC4, TMEM131, LARP4, SYNGR2, CDK18,
MORC3, ARHGAP21, JPH1, GLOD5, BRAT1, TSC22D4, COPS4, ELK4, SLC4A11, RCAN1, SIX5, SELL, ZNF768, RNF125, CD8B2, MAGEC2, KRT2, SLC35B3, RNF19B, NLRP3, NWD1, EIF5AL1, CPOX, UBA2, SPDYE2B,
SPDYE2, NACC1, TSPAN32, GPNMB, TWF2, SPAG9, TANK, UBQLN4, HS3ST5, C2CD2, MSL3B, SLC44A2, SLC16A6, LILRA6, SOX15, CHKB, HPD, ZNF789, SPSB1, RNF214, PRAMEF20, ELMO3, QTRT1, PROC, CST3,
MOGS, CRTC2, MACROD1, SPDYE1, PINX1, ZNF622, MAGT1, DPEP2, LY75-CD302, MDM4, PCBP4, BATF2, SCYGR8, ARFGEF2, C1QTNF5, DIP2B, PIM2, PTPRN2, MRPL35, RHOD, VPS37D, UPP1, IFITM3, FAM180B, POLE2,
CNPY3, FEM1C, FCGRT, UFC1, SMURF2, OXA1L, MRPL34, VDAC2, LRRC37A2, SNRPC, IRF4, CDH15, CEND1, NMT2, ZSCAN22, INAVA, FNBP1, SLC15A2, CCDC174, MYH9, FUT2, TPST2, LDHAL6A, ESR1, KCNN4,
CATSPER3, CYGB, SPMIP10, DPF2, SH2D3C, DPP7, SAAL1, ITGA2B, TMEM82, ZNF771, DVL3, ZDHHC18, MCTS1, MPP2, KYAT1, FANCD2OS, IGSF22, BRIP1, UBE2V2, IPO9, TGIF1, ZFP90, IL13, MORN1, TOE1,
MAFK, LARP1, ACOT2, RPL3, ZNF829, ZNF568, RBAK-RBAKDN, PCCA, GABRG3, ZNF786, POLR2J2, TLCD3A, PLA2G4B, GOLGA7B, OPTN, DDTL, HOOK1, MOB1B, SWAP70, MGST2, RNASE10, CSKMT, KCNJ11, POLR2J, VMP1,
CYP3A7-CYP3A51P, CLCF1, GM2A, GOLGA6L22, FAM236C, CTC1, DNHD1, ANGPTL4, ENTHD1, CCL25, REXO4, LSP1, ZNF197, NAPSA, SOS1, EIF4EBP3, ANKRD26, ZNF285, NALF1, RPRD1B, TIA1, FOXF1, WDFY3, UBIAD1, GNAQ,
FBXW4, HDHD3, SLC44A4, RFPL1, MBD1, MERTK, HYOU1, SIK3, NLGN3, FBXL15, CHST1, SLC25A33, GRB10, NELFCD, EIF5, IKZF4, SPDYE4, MUC1, FBXL16, KANSL1, RBM3, DCHS1, GPRIN1, MRPS35, AHDC1,
STC2, TCFL5, CNN3, CTDSPL, ERCC2, TFPT, CHMP4B, LRRC8B, HDAC7, FRMD4B, SLC25A41, FBXL14, TEP1, PSMA4, CCDC85C, UBE2J1, CIDEC, CCDC166, SLC39A13, PGBD5, RRAGD, CNIH3, COL6A3, ASTN2, FAM162B,
ZHX1, DYNLL1, AMDHD1, KCNA3, KMT2D, ILRUN, XAF1, TRPC3, PTPRN, USP24, KIAA0319L, NCDN, XYLT1, PDCD6, B4GALNT1, PRR23C, ZNF367, ASAP3, SLC6A3, AMIGO2, IQSEC1, PNMA6E, FAM25G, TPSG1, TSPY10,
ADIPOR1, MIA3, SPATA2L, PRR36, SPDYE10, CYTH1, RSPO3, ATG4C, HOXB9, MAZ, RAB3B, OBP2B, CHRNE, SYPL2, PRRT3, UPF2, LNP1, DDB1, FGFRL1, LIN52, UPB1, UBL4A, CLUL1, PPP1R9B, PHETA2,
PAOX, KMT2C, SH3BP2, GPR160, GLS2, ANLN, KDM4C, FOXK2, CD164, LRRC41, NDUFAB1, SMAD7, HDGFL2, PIEZO1, ZNF493, LRFN1, ISYNA1, NOXO1, DIP2C, RUVBL1, TMEM200C, BATF3, SFTPA2, PYGO1, DHFR,
ALS2CL, RPL6, EGR1, TUBGCP3, CDV3, ARHGAP33, DHX15, DMRTA2, NRCAM, CSRP2, ADCY8, EXTL1, GPR108, VAV2, DNMT3A, PXDC1, NAT9, CIAO3, GDF11, PHF21B, CDC25A, ASMT, YBX2, IRS2, LY6H,
ENAH, E2F7, HNRNPC, SUB1, PRSS36, SMARCC2, ZFPM1, PRDM12, REPS1, JAZF1, KLF1, TGFB1I1, SP7, KLHL11, PLPPR2, GALNT9, TDRP, PLSCR3, PRSS33, PORCN, TRNAU1AP, HLCS, SORCS2, RHEB, RABGEF1,
TMEM91, SRRM1, TRIM69, UBE2Z, TTF2, PLOD3, UHRF1, RPL36, MTMR14, COPE, ZNF480, TMEM167B, SLC43A2, ZNF551, RINT1, TSKS, RANBP2, STRA6, TIMM22, MEPE, NUSAP1, RBMXL1, KYAT3, SHPK, ZNF200,
HNRNPCL4, CAMLG, CYB5B, PPP4R2, CHORDC1, OR10H4, OSGIN2, ZNF552, POLM, TNFSF14, TRIM65, CDK5RAP3, KAT8, TLX2, TLCD1, TPRA1, TMEM190, SNAP47, SLC25A15, MT1E, FAIM, MYL5, DEFB123, NUTM1, NOP10,
MRPL45, NOM1, SSX1, NUDT7, PIP4K2C, RPS28, BHLHA9, RFESD, RYR1, ITPRIPL2, POM121, CCDC183, PRTN3, RAET1E, LHPP, TSPAN10, DEPDC7, SLC71A2, PKN3, XKR8, HBZ, TRADD, ADAM2, MRPL10, EDRF1,
BCAS3, NMD3, RPS3A, PNMA5, TCEAL8, MFN2, JADE1, GRTP1, CKS2, TMEM121, INHA, AKAP17A, RCC1L, TOP6BL, MKNK2, MND1, ANKLE1, CYP2B6, TM4SF5, THTPA, ZNF418, PRAC2, RPS24, TMEM270, CHADL,
ABHD3, MIB1, DVL2, OSCAR, NDUFA3, MYO18B, FKBP11, MUC4, UBB, ZNF716, HORMAD1, ASCL5, SECTM1, S100A12, SPTBN2, VPS11, MTHFD1L, SCUBE1, CPHXL, TBC1D13, DPPA4, GOLGA6L25, ACTRT3, HRNR, ARHGAP9,
PHLDB3, MPZ, PKN2, GOLGA8B, LRRC46, SRGAP2, WIPF3, TCF25, P2RX5, SLC7A14, FIGNL2, PITHD1, ZNF730, MMAB, CARMIL2, POLR1A, ANKRD12, APBB3, SLC35A4, MEX3C, RGPD1, DELE1, VSIG2, MAPK3, SEMA5A,
BOLA2B, MYL9, BIRC5, NFKBIA, RANGAP1, ATP1A4, ERLEC1, PAX7, ZNF385C, SEL1L3, FAM9A, UGDH, B3GNT3, GGA1, SLC19A1, SIN3B, RPH3AL, SBDS, TMEM271, BRD4, DMAP1, SPATA32, SERF2, TRMT61A, NRAS,
REEP6, GPHRA, ZFYVE16, CCDC12, IL3RA, SOWAHD, POLD2, DDX56, PRAMEF26, KLHL36, CYB5D2, DCLK1, CHRFAM7A, ABL2, SRD5A1, NSUN2, SLC7A5, STX1B, PCSK4, MADCAM1, ZDHHC17, STK40, APOL4, SMARCD2, ACER1,
MIIP, MPP3, MEGF11, CCL26, GTF2IRD2B, CEP57, MBD5, RAB29, ZNF32, IRF3, AKR1B10, ARHGAP32, NTN1, CD164L2, SHISA2, CYRIB, PCDHA4, EGFR, FKBP1A, CYP27C1, AMFR, ANKRD11, AGPAT2, DDN, CPNE1,
UBL3, ASCL2, CHEK2, SP3, ELFN1, DOK5, HMGN1, ZCCHC8, SNAPC2, MTCH1, RASEF, SFXN2, CBLN1, ZSCAN10, OTOF, ANKRD40, GPR137C, PRAC1, DMKN, CORO2B, CDH22, TEAD4, ASMTL, SCAPER, ELL3,
ARHGAP30, ZNF287, NOB1, DENND4A, ANKRD13D, CYS1, KIAA0753, TXNDC17, BORCS6, C1QL4, KRT19, RGS17, CD300LF, ATP6V1E2, CCDC8, MOB1A, CIAO1, MAGED4B, MKLN1, CYP11B1, CDH17, SYNCRIP, PAIP1, CPNE7, MTA3,
ABI1, MBOAT2, FAM174C, CUL3, ADM5, ENTPD5, CNRIP1, SLC39A3, FBXO44, SULT4A1, MAP1LC3B, TMEM215, DYNC1LI2, HTR1D, TNIP2, PKN1, ITPK1, GFRA3, FMNL3, LRIG3, AK3, GNPNAT1, NBPF14, RARG, PGP,
KCTD9, CCNQ, NEXMIF, ARL8A, LRP2, NTN4, SRSF1, TRIM46, MOCOS, LRRC27, STK32C, SND1, NOC4L, USP9Y, LCN6, ANK1, KCNG3, WIZ, IFI35, SYNE1, RIMS2, MSH3, DRC4, RAB35, NEIL2,
ZNF524, SPEF2, CCDC167, AP1G2, PPP1R1B, IGDCC3, TULP1, LAMA5, FGD5, KLHL26, FAAP20, CERS6, CBFA2T3, ADAMTS16, ATP4A, PHACTR2, ANKRD29, PRPS2, CIB1, RBPMS2, HSDL1, DNAAF1, LRRC45, MAPK15, CCDC34,
SH3D19, SLC38A1, PCDHB11, KCNMA1, ECHDC3, TXNDC5, VEGFB, CD24, GOLPH3, MORC4, VOPP1, TOMM70, ADCY4, CCSER1, CLDN4, CLOCK, RAPSN, SBK1, RSPH1, SIX4, POLR1B, CYP11B2, GGCX, ANKRD18A, PSMG1,
KMT2B, CDKN2D, RBM15, SHROOM1, KPNA1, RP9, PEA15, GFER, NUMBL, PPP2R3C, MYBPHL, RNF113B, SLC25A21, KIRREL2, PHLDA1, ERRFI1, SCN4A, LRP12, SVBP, STXBP2, SIGLEC7, ANKRD36B, SLC25A37, ICA1, SVIL,
SMIM7, AQP11, CHRM1, ECE1, CERS1, USP48, ATP13A2, EIF3G, TMPRSS6, FBF1, TEX28, TKTL1, IL11, ZNF394, EBI3, MAFG, GLYCTK, LRRC24, SAMHD1, BCLAF3, URB2, KLF10, TXNDC16, L3MBTL1, TAOK1,
BEX3, CCDC117, TPGS1, LY6L, ARFGAP1, ATP4B, TMEM253, LMF2, MAIP1, KMT5A, COL4A3, CNKSR1, GPR39, NDUFAF6, PVR, GABARAPL1, COL9A1, UROS, RPS8, EME1, RPEL1, CES4A, TNFRSF10D, RHBDD1, TMC7,
SPDYE6, CTSL, SLC28A2, B4GALT7, ALKBH7, ITIH5, RETN, ZNF257, DECR2, SET, ASCC3, CLSTN3, MEI1, PIGN, OR8S1, ACTL6A, CEACAM20, GET3, TACC1, PLOD2, DIS3L2, AIPL1, RPH3A, BICRA, RITA1,
ZNF844, P2RX4, VKORC1L1, MVK, DYRK4, AIMP1, CHAMP1, CPA4, RDH13, UPK3A, RND2, VAT1, NANS, MLXIP, MTO1, NMRK2, ZNF569, ZNF410, EMILIN1, TTC19, ZSWIM7, POU5F1, SDHAF4, COX8A, NDUFAF3,
PLPP6, PRSS41, ARPC1B, FPR2, NUP85, PTCD2, ZFYVE19, GDPD2, RPL22, KCTD19, LRRC36, IFT38, SLC1A6, PTCH2, DDX46, MAP3K11, PCNX3, BBS5, RPL19, RGS3, MDP1, CRK, ENO2, NASP, LMAN1L,
SPECC1L, CAB39, JAGN1, UQCRHL, PRMT3, AFG1L, ACOT6, PEX19, ARHGEF39, RNF10, PPM1K, ZNF587B, NSUN5, TINCR, ST8SIA5, PUM3, ZNF341, ELP6, PRAMEF17, TMEM268, ZSCAN5B, KLHL42, PNLIPRP2, USP1, CREM,
ARSF, CFAP45, VPS28, CD19, DPP6, MIGA1, LNC-LBCS, PTPN1, PHACTR4, PHKG1, ZNF736, TNFRSF17, GCSH, DHRS7B, LCN15, INKA1, USP8, DOCK8, ZNF675, GDA, NUPR2, RELB, SLC29A3, SPRYD4, FKBP9,
PSME3, MYO15B, JAK3, RNF114, PWWP3A, TROAP, POP7, PSMG3, SLC16A5, DYNLRB1, ARL11, ASRGL1, TUBA3D, ADGRE5, DYNC2I1, CELA3B, SPSB2, RASL11A, ZNF821, SCAMP1, DEXI, SF3A2, CCDC42, TMEM254, ZNF555,
CYP11A1, RHCE, LTA, ARL13B, UBR7, CHEK1, UBE2Q1, TRIOBP, AMN, NSD2, MCEMP1, CDK5R1, TM9SF2, HAS3, SLMAP, LRRC8E, MC1R, VHLL, ACSM1, FASTKD4, PFAS, ANKRD62, PIH1D1, PLEKHG5, TUBA3E,
SETDB1, PPP1R8, NLRC3, TAC4, CDPF1, ZFHX2, ZNF33B, PRP4K, GATAD1, ZBTB6, FKRP, ABCB9, FRS2, CPSF2, ZNF737, PSG5, RHBG, GSDMB, ZNF235, PDCD7, LOC107987479, DBNL, ANKRD30A, PLAC9, ARPC4-TTLL3,
MAML3, CERS3, TCN2, PES1, USP18, SNAP29, OXT, ZFR, ZGLP1, MRC1, NTF3, GNA15, GJB1, GFM1, RNASEK, MAP3K8, CDC42EP4, PSG11, LHX6, GNA13, PPIC, KHDC4, ZNF430, POU2F2, IGFBP4,
DNAAF8, CXCR5, BTNL3, ACD, ZNF316, N4BP2L1, CDC25B, CENPB, TRIM7, HELZ2, BCL2L15, SLC6A4, TMEM97, MGARP, RPL28, AK8, SEC14L5, FRMD8, VCY, SMIM40, SMPD3, P3H3, PSG3, PPM1F, NKX2-4,
ESRRB, GUK1, AMH, UBE2S, STYX, RSL1D1, ACKR2, HIGD1A, FOXP4, DEGS1, WNT6, VDAC1, FADS6, FYTTD1, ZNF556, GALNS, CHIC2, NPC2, TUBA4A, EVL, NTAQ1, TMCO6, LATS2, RHBDD2, GJA3,
SPATA31A6, FBLN1, SRXN1, HID1, UBE2G1, EPB41, GADD45B, RBMY1D, CHCT1, GPD1L, CNOT1, TRPM7, LRRC72, PPIL6, YWHAB, MCL1, VPS29, TAPBP, ARMH3, MPPED1, RMDN3, MROH6, TYSND1, SSBP2, ATP2B4,
RNF157, SYBU, SYCE1, TMEM52, APH1B, TOMM20L, CHRAC1, MRC2, MDH2, SPG7, DUSP13A, GALP, TUBB, TNFAIP8, ARL3, DUSP7, RSAD1, ALAS1, TASP1, PLIN3, NHSL3, CXCL12, TEAD3, KCTD7, COQ5,
POC1B-GALNT4, FAM90A26, TREML2, GRB2, UNCX, COMP, DPF3, GIGYF1, CYB561, NFIL3, SOWAHB, TEX38, CDON, HAUS6, AP3D1, SCN11A, WDR48, XPC, LSM3, HIBCH, MOGAT3, PXDN, PGAM5, RHBDF1, UBE2L3,
TMEM176A, TSEN34, UROD, MMP23B, USP35, KCTD21, USP32, LZTS1, MAP3K15, MAP2K2, MLH1, EPM2AIP1, RBM12, PAXIP1, SEC23IP, PRICKLE2, NDUFA2, DCAF12L2, TRIM14, NRBP2, RIPK2, HAPSTR1, CLTA, EIF1B, DSCAM,
TSPYL6, ITGAM, ADARB2, NCCRP1, CYP2W1, TMC6, RGL3, TAMALIN, RBM24, STARD4, CMIP, CST5, ZNF813, RFC2, MMP15, CDR2, MUCL1, DTX1, SMPD4, B4GALT4, HSF5, HOXB13, CHRNB2, PLD4, BBOF1,
PTPN5, WNK3, DNM1, XRCC6, FAM135B, EZH2, ADAM8, IRX3, AGO2, INA, MRFAP1L1, HOMER3, SH2D1A, CASTOR1, MRPS34, HOXC10, ISX, TEAD2, UBE2J2, PRELID1, RAB24, ADAMTS20, GRIK1, PROCA1, ZNF414,
TP53RK, HAX1, TFR2, GGTLC3, PML, CERT1, IMP4, LZTS3, TNNT1, PROP1, TMEM127, ZNF281, FLII, ZNF274, USP9X, IMPDH1, TMED1, CTDP1, TMPRSS12, USP28, FAM9C, TTLL9, PACSIN2, TRAP1, DTX3L,
RAB3IL1, EMILIN3, ERN1, ANK3, AEBP1, CST1, RRM2B, FBN1, CFAP20, HAND2, BTC, FAM236B, RASGRP1, SHB, KATNAL1, LMNB2, PCOLCE, GNPDA1, ZNF784, IGFBPL1, HINT2, PPP1R14A, APOBEC3D, THAP7, PRRT1,
PPFIA2, CABP1, PIGZ, CYBA, POLR2E, ABCC8, GJB2, CAVIN1, RGS7, TP53TG5, POLR1D, TAF11L7, OPLAH, AKT3, S100A9, SSTR3, SLC9A3, CACNA2D3, MEAF6, ELOVL6, TSPAN4, ACAP3, SCAF4, AXIN2, LMX1B,
TACSTD2, CIP2A, KIAA1614, MAP4K5, A4GALT, SPIB, PRR5-ARHGAP8, CDK20, MFSD12, EPHA6, SMAD2, IL15RA, PRAF2, HCN4, WNT7A, IRS1, ANKDD1A, FITM2, ZZEF1, PHF5A, ANKRD66, RAB10, RAB43, PPP1R3C, CRYGN,
EIF4E3, SOX10, NISCH, STON1-GTF2A1L, THRB, ZNF787, TMPRSS9, SOST, EHMT2, TLL2, DENND2A, ZC2HC1C, XYLT2, NIP7, CATSPERZ, RHBDF2, JAG2, RPS6KA5, CCDC158, WNT10A, XBP1, NEMP1, ATP5F1E, H2AB2, GGT6,
UBA6, PITPNM3, MPPED2, HOXC8, PPP1R13B, MMP16, HAUS7, NPTN, TEX13B, CRLF3, KCNK12, SOX21, CEP43, ARHGEF7, TMEM250, PSIP1, NACC2, CDRT15, SLC25A2, CHST15, ARHGEF40, CANX, RPLP1, LRRC42, ANKRD33,
TOR2A, NKX3-1, SMCO4, RETREG1, SIPA1L2, KIAA1755, GRAMD2A, SLC22A6, BBS9, DUSP4, HECW2, PIP5K1A, DDX51, FOSL1, ARGLU1, SFTPD, YIPF2, TIMM29, DSCC1, CADM3, EML5, CAPN10, SUMO2, SALL4, EDF1,
CYP2A6, EPB41L4B, LINGO1, EPHA8, ELF4, NKAIN3, OPRK1, RAPH1, RASGEF1C, RDH14, RCAN2, CCND2, ZNF250, NDUFAF4, SCN3B, PLA2R1, BNIP5, TSPAN31, ERMAP, MAPK12, CACNA1H, ARL4D, RELL1, OLFM2, RBFOX2,
TSTD1, MPO, SPTBN1, BCAR1, FAM181B, ATOSB, BCL2L11, PRPH2, MAG, TCEA3, KRTCAP2, SACK1G, OR3A2, CSPP1, OTUD4, RYK, NSMF, GTF2IRD1, USP36, ANKRD28, SPPL2A, KNDC1, KIF1C-AS1, BEX5, TAF5L,
PRR14L, ATP5PD, CECR2, MYO6, IYD, ABI3, HOXB3, ZFAND2A, GRIN2C, LTBP4, CHN1, SEC14L3, CXCR3, FRMD5, CHCHD7, CCNT2, SFMBT2, CWC25, SLC38A12, ATG16L1, POLDIP2, VMA12, DENND1A, DHH, NKAIN4,
FXYD3, COL4A4, ETAA1, SLC7A7, MRPL52, PHYHIPL, ERLN, GCC2, SYDE2, SPIN3, OR14A2, UCKL1, ZFR2, FAM81A, DCBLD1, KPNA7, ZBTB7B, ZFC3H1, RMI1, NRIP3, FAM171A1, FBXO7, USP12, SNRNP35, FAM161B,
GPBAR1, BECN2, FOXR1, WNT11, RHNO1, NUDT1, MRM2, USF2, WFDC3, DNTTIP1, NOMO3, PCP4L1, HHAT, MCCC2, LIPG, PSMB11, TMEM191C, NHERF2, PCDHGB1, ERVH48-1, TPCN1, HLA-E, VPS35L, LRRC8A, SERPING1,
KCNK6, RNASE7, TMC5, CSRP3, CTPS1, ZNF66, IPO7, CCDC22, MIGA2, REC8, RPL23A, RAB34, NACA, HEBP2, DGCR8, ODF4, RPS4Y1, RIPPLY3, SPATS2, ARHGAP44, CEP295, FAM186A, ZCCHC12, EDDM3B, NUP35,
ARIH2, HNRNPM, TBC1D12, ATP5MGL, EXD1, HPRT1, UBE4B, CCDC74B, GON4L, SYT12, SLC25A42, CABYR, LASP1NB, NLRP12, NIF3L1, PPIL3, RDH12, TCP11L1, SLC22A7, TRAPPC5, ZNF155, SAP18, HKDC1, CCP110, SLC25A14,
ARK2C, PSMD4, PCDHGA7, LARS1, ADRM1, HNRNPH3, FAM241A, CD74, LIMK1, SLC29A4, PKHD1L1, ARMC5, AQP10, CLDN25, MRO, GRHL3, PRDX3, PLEKHG6, RPF2, CAPN3, PRKRIP1, EIF3I, ZNF358, RPL7L1, PAPOLG,
USP42, SPZ1, ATAD2, TRMO, OR1L3, DEFB103B, BNIPL, INSL3, UBE2D4, URGCP, TTLL1, PRELID3A, CDIN1, MED19, DYNC1I1, CDKL1, SERPINF1, PAM16, DHDDS, SFT2D2, ATG101, BBS7, RGPD4, PPP2R2A, ARID3A,
RPS6KB2, RBPJL, TRMT10C, WDR18, USP21, TPTE, ZP3, GALNT14, LIN37, SAR1A, KLF2, PIWIL3, REC114, COX19, SOAT1, PMAIP1, MROH8, BMERB1, TMEM216, CD79A, TEKT2, TMED7, STX11, ACOT11, TRAPPC6A,
EIF3B, SNX8, ATP6AP1, MAF1, ATP6V0E1, CEP97, HSD17B12, NR1I3, FAM209B, IRF2BP1, CT45A1, NANOGNB, ELAC1, LEKR1, CRIPTO3, EEF1A1, OR5T1, DDX19B, ALDH16A1, ZNF160, LYPD3, LAMC3, CRYBG2, GCM2, TPRX2,
CLIP2, RNF138, SYT16, RPS7, PRX, EFEMP2, ZNF534, RBPMS, PTDSS2, CD22, CFAP141, DHPS, ZNF486, DHX9, SLC25A3, WDR54, ZNF713, CCZ1B, ASAH2B, KPNA6, HIC2, PDPK1, G6PC1, PSG2, CAND2,
DUXB, NICOL1, OTUD3, FITM1, WDR31, CLPP, PRPF38B, PLBD2, BCDIN3D, SLC30A6, PROS1, ADSL, MUC3B, SERPINB2, CCDC57, EXOC3, TRPV2, G6PC3, TSPAN16, SRRM3, CNBP, CTSH, MAST2, APOBEC3H, CGAS,
GIPC3, CD300E, RASSF3, ZNF423, CNOT8, FCHO1, ATP6V0E2, PIWIL4, IFNAR2-IL10RB, NOTCH3, RNF17, CLPSL1, TTYH3, CABP5, MISP3, NPRL3, PSG7, MTM1, VPS26A, MAGEF1, RPSA, YEATS4, OSBPL9, RBBP8, PPM1M,
MDM2, GNPTG, SRP19, CD300LB, H2AC7, RTF2, FTMT, KCNJ4, RPS26, CYP20A1, PRG2, TTI1, ELOF1, PPP1R2B, POLR2F, ARHGEF1, ESRP1, FAM32A, FAM90A1, SLC5A11, PIEZO2, NCBP3, PCF11, RAB11FIP5, PRAP1,
LENG9, GALM, ARL8B, H1-8, TMEM92, SMCO2, TSGA13, UBXN2B, CFAP77, ACKR5, ADCK1, ZBTB47, CLASP2, TALDO1, TP53INP2, RASSF7, RRM1, ZBTB45, PTRH2, ZNF19, CTSW, KRTAP10-11, NFKBIB, HELLS, APLP1,
DRG2, PDE11A, CCDC126, ZNF461, LMNB1, LDAF1, CHRNA1, PAPOLA, SLC16A11, IER3IP1, CUL2, OR2AT4, CDK2AP2, TRIM35, RMDN1, CPNE3, KGD4, MMP24, COLEC11, NEURL4, ZNF346, UIMC1, CYP3A4, TDRD12, ZBED6,
ZC3H11A, IQCN, MYL4, LILRA2, CMC2, NFKBID, GIPC1, SRARP, PTGES3, TVP23A, ZNF234, SNCG, FCRLB, ART3, NR4A1, CES3, KIAA0586, CBARP, TRERF1, SDC3, PGAP1, THOC5, SIRAL2, DRD1, TGFBRAP1,
FAM131C, PON2, LIN28B, HOXA4, YY1AP1, BMS1, DNAJC5B, NRDE2, INS-IGF2, INS, HOOK2, LILRA4, TPX2, RCN3, AUH, CYTH3, CARNS1, ANAPC4, DYNLT4, ODF2, HGSNAT, GPAT3, CDIP1, SPATA13, GPR176,
GGTLC1, CHD1, MEGF8, GRM5, TERF2, SRSF4, DEFB124, RAB33B, FHIP2B, PPP1R14C, MCMBP, CTHRC1, PNPLA1, REL, SNAPIN, UBXN11, CD52, COG3, ZNF280C, PEBP1, VSIG10, TBC1D9, MAPKAPK5, MARS1, DENND2D,
CHMP2B, GLIS2, CPA1, TSEN2, MCM6, LIN7B, MXRA7, ZNF610, SPATA31A1, MPV17L, SNAI1, FGF4, METAP1, TUBB8, MCF2L2, CCNE2, TMEM213, MSANTD1, FAM110A, DRAM1, MRLN, BSG, CDIPT, TOX3, ICAM4,
KIR2DS4, LRRC37B, SMARCAD1, TNFRSF18, CRACDL, RNF103-CHMP3, ZNF441, RHBDL3, SLC9A7, BPIFA3, ZNF761, VXN, ADAMTSL5, ZBTB2, PHF12, TACC3, DPY19L2, MASP2, AKIP1, DENND2B, PLEKHH3, ZIM3, MYLK2, CFL2, LANCL3,
CD59, SACK1H, CDCP1, KCNT1, FAM193A, AGRN, NCKAP1, CLIP1, EZH1, YIF1B, UQCRQ, GDF9, SCTR, NIN, UQCR10, TMEM114, NAP1L3, FAM133A, ATP10A, DMXL2, BHLHE23, ATP5MJ, UQCC5, NBPF11, NTF4,
UBXN1, MBOAT7, TSPOAP1, UBE2O, AANAT, RMI2, SERPINA1, GPRIN2, RABL2B, RPL15, TMEM196, ATP5MC2, ZRSR2, LOC102724428, HES7, SLC2A7, AP1B1, RNASE3, COPG2, PABPN1L, CALY, OLFM4, KLRG1, ANKS3, COMMD3-BMI1,
FGF8, IL34, CXXC1, NIPSNAP1, NOSIP, JUND, TEX10, FOS, CRTAC1, BCAS4, FOXM1, TULP3, RNASEH1, UNC5CL, CTSD, PLPP2, ACOT7, IMMP2L, TCL1B, DEFB118, SAMD4A, ADGRG3, DHX34, HYAL3, NAA80,
ABCC4, ABCA5, ZBED1, DHRSX, CCDC88A, STN1, MRPL14, DUSP8, SPATA31A7, SPATA31A5, DLEU7, MRPL12, APBB1, THOC7, FBH1, ZMIZ2, BPNT1, DSTYK, BAZ1A, FLRT1, PPP1R3D, WDR1, TCERG1L, SPIN2B, MYO5B,
ZNF543, PICK1, SIGLEC14, SIGLEC5, PSMC3, SPI1, SPAG8, SLC2A13, TTC7B, FOXE1, CFAP61, VPS37A, NLRP2B, KRTAP5-11, DHX33, SLC25A44, TOX4, RAB11FIP4, RCOR1, GINS4, SPAM1, TRPC4, MAX, FAM76B, GNB4
